Gene list: cytoplasmic microtubule organization (GO:0031122)
Species: Drosophila melanogaster
Database: FlyEnrichr library GO Biological Process 2018
Set type: genes annotated to a Gene Ontology biological process

Genes (26):
CG10793, CG4537, Dhc64C, Fign, Girdin, Grip128, Grip163, Grip75, Grip84, Grip91, hook, kat-60L1, Kat60, Moe, msps, Patronin, Sac1, shot, spas, spd-2, t-Grip84, t-Grip91, Tbcb, Ten-m, Vap33,
Vps4
